TG(20:1(11Z)/15:0/20:4(5Z,8Z,11Z,14Z))
Homo sapiens, Harmonizome dataset HMDB Metabolites of Enzymes

Link: http://www.hmdb.ca/metabolites/HMDB50327
Set type: metabolite
Association: protein-metabolite associations by manual literature curation
Measurement: association by literature curation

Genes (34):
- CES1 (carboxylesterase 1)
- APOE (apolipoprotein E)
- PLB1 (phospholipase B1)
- MTTP (microsomal triglyceride transfer protein)
- APOA1 (apolipoprotein A1)
- CPT1B (carnitine palmitoyltransferase 1B)
- CD36 (CD36 molecule (CD36 blood group))
- APOA5 (apolipoprotein A5)
- LIPF (lipase F, gastric type)
- P4HB (prolyl 4-hydroxylase subunit beta)
- LIPE (lipase E, hormone sensitive type)
- CPT2 (carnitine palmitoyltransferase 2)
- PNPLA4 (patatin like domain 4, phospholipase and triacylglycerol lipase)
- MOGAT1 (monoacylglycerol O-acyltransferase 1)
- DGAT2 (diacylglycerol O-acyltransferase 2)
- APOC3 (apolipoprotein C3)
- PNLIP (pancreatic lipase)
- MOGAT3 (monoacylglycerol O-acyltransferase 3)
- LIPA (lipase A, lysosomal acid type)
- MOGAT2 (monoacylglycerol O-acyltransferase 2)
- CPT1A (carnitine palmitoyltransferase 1A)
- PNLIPRP1 (pancreatic lipase related protein 1)
- LIPC (lipase C, hepatic type)
- CETP (cholesteryl ester transfer protein)
- SLC27A1 (solute carrier family 27 member 1)
- LPL (lipoprotein lipase)
- APOB (apolipoprotein B)
- CEL (carboxyl ester lipase)
- DGAT1 (diacylglycerol O-acyltransferase 1)
- MGLL (monoglyceride lipase)
- PNLIPRP2 (pancreatic lipase related protein 2 (gene/pseudogene))
- APOA4 (apolipoprotein A4)
- PNPLA3 (patatin like domain 3, 1-acylglycerol-3-phosphate O-acyltransferase)
- LIPG (lipase G, endothelial type)
